# ZNF148 (zinc finger protein 148)

Organism: Homo sapiens
Source: ChEA3 tissue library, liver
Content: genes co-expressed with the factor in samples of this tissue

Co-expressed genes (300):
ERBIN, PDS5B, NPAT, APC, RO60, TASOR, WAPL, TBC1D23, DPP8, FER, XRN1, KDM5A, ACAP2, DCUN1D1, ATM, BBX, POLK, DENND4C, SRBD1, EPS15, PHF3, CPSF2, RAPGEF6, STAG1, VCPIP1,
KIAA0825, TRIM33, PIBF1, MIS18BP1, PHC3, USP33, SLMAP, MORC3, TBL1XR1, PBRM1, REST, FNIP1, AQR, SCAF11, PPP1R12A, KLHL24, LIN54, ATAD2B, NCOA1, USP37, LNPEP, VPS13C, TAF2, RB1, RICTOR,
MIER1, PDS5A, CHD9, TOGARAM1, ATP11B, RSF1, SMC5, ERCC6L2, RNF169, CEP97, FOXN2, MKLN1, G2E3, TPP2, ZNF639, EXOC5, SRFBP1, DDHD1, TRIP11, ICE2, LCOR, NEK1, GTF2A1, PIK3C3, ARMC8,
TMED8, STRN, DIS3, ZBTB11, SLC71A1, LTN1, KIAA1143, XPO4, STAU2, ZZZ3, BACH1, ZBTB44, SCYL2, SLC25A40, CEP120, SENP7, RBM27, ZNF678, ZNF644, WDR7, ATP6V1A, KATNAL1, APLF, ZNF800, LINS1,
GABPA, DCP2, CEP57L1, SNX13, NCOA3, DMXL1, KLHL28, MYCBP2, OPA1, THUMPD1, NBN, SMCHD1, RC3H1, RALGAPA1, ZNF654, UHMK1, ZNF24, BNIP2, FBXL4, FBXL3, DDX6, SENP6, RALGAPA1P1, OSBPL8, POLR2M,
RBM41, RLIM, MSH3, FANCM, ATRX, MATR3, RIF1, VIRMA, TMEM14EP, MBD5, FAM20B, UBE3A, SHOC2, ZNF292, ARID2, NIN, IRAK1BP1, LRRC58, COG5, PTAR1, CEP350, TET2, PTP4A2, SETX, DNAJC13,
DNAJB14, ZNF106, CEP192, NHLRC2, CREBRF, SETD2, SENP1, RSBN1, GPALPP1, TRIP12, BRWD1, MTREX, NEDD1, RANBP2, CEP295, PPIP5K2, PIK3CA, USF3, ARL5A, RMND5A, WASHC4, RNF138, CCDC66, CEP85L, THAP12,
TEX10, AKAP11, SHPRH, AGGF1, CAB39, BDP1, USP47, SUZ12, LYST, SMARCAD1, PDZD8, LIN7C, PJA2, ATF7IP, AP5M1, CCP110, PUS7L, PDE12, SMAD2, PIAS2, MPHOSPH9, ZNF451, CTDSPL2, VPS41, ALG10B,
PIK3R4, CUL5, SENP5, CLASP2, CGGBP1, XRN2, MAPK14, AFTPH, ANKRD13C, HLTF, RELCH, SP4, HACE1, TCF12, RC3H2, PIKFYVE, EMSY, MIB1, RP11-244H3.4, MMS22L, CENPC, PTPN11, AFG2A, ZDHHC21, TAS2R30,
GPR22, MYNN, SBNO1, BIRC6, ZNF407, FRYL, TAS2R64P, RNF6, DICER1, TXNDC16, KIDINS220, GAPVD1, ZMYM4, PCM1, PWWP2A, PPP4R3B, SP3, PCNX4, MBNL1, CSNK1G3, RESF1, SKIC3, MAP3K2, AGTPBP1, SPAST,
SLK, MED21, TAOK3, KIAA0586, PANK3, CHD1, PPP6R3, KIAA1586, SLC35A5, KLHL8, RAB3GAP2, USP32, TRPM7, GNPDA2, INVS, PIGN, CDKAL1, USP16, CACUL1, RP11-225N10.3, STXBP3, PPP1CB, TMX1, RP11-201O14.1, MTMR6,
ELF1, NIPBL, LMBRD2, ASCC3, UBR1, VPS4B, LRBA, LCLAT1, ARFGEF1, ATP7A, BLTP3B, NCBP1, ARB2A, RP11-631M21.7, APPL1, MAN1A2, PREPL, PICALM, KCTD18, BLTP1, MSL2, FYTTD1, JAK2, AC092881.1, BRCA2
